# Duodenum (part 3 of 6)

Organism: Homo sapiens
Source: Enrichr library Jensen TISSUES
Set type: genes or proteins expressed in a tissue or cell type
Resource: http://tissues.jensenlab.org/

Genes, continued:
NCKAP1L, TFF2, PAX3, MAP3K1, CHRM3, ZNF786, MEX3D, CLEC4E, CDH3, PMM2, C2CD5, AKR1C1, ZNF827, TREH, SEC63, BCL2A1, TKT, ZBTB35, RNF138, GPNMB, ZNF189, EIF4EBP1, FAM153A, PLCE1, ATP2A3,
LYSMD4, HDGFL2, RAB30, UNC50, INPP5A, CENPP, USP3, SLC52A1, FGL2, HELT, PIPOX, ZNF512B, PLEK, LCN8, PSMA3, RALGPS2, SMOC2, DAPK3, BOD1, TRIM32, C5orf46, PECR, TTC24, RFPL4A, RB1CC1,
ILRUN, AADAC, BTBD19, RPUSD3, KSR1, CCDC171, PTAR1, KCNA3, PTGES, ARGLU1, TFAP2C, IL22RA1, ANGEL2, LRRC39, RBMXL1, GPR171, PALM3, SMCO3, BTBD2, ARL1, KDM6A, TP53I11, ABCB9, HARBI1, HAS2,
METTL25, SYVN1, DEFB114, FMNL3, COMMD1, RXFP3, TAS1R1, APOL1, E7EPV4, CD44, TMEM170B, IKBKE, TBC1D16, SNRPD1, ULK3, MARCHF8, GSTA4, CARS2, NHSL2, PRRC2C, MTRES1, CD302, RSRC2, CD248, RNF113B,
ZNF33B, CORO2A, ORMDL1, RNF151, CFTR, SLC1A1, ETV4, C12orf43, CCNB1IP1, CYREN, PRKCD, SLC30A7, CA9, STX11, DCAKD, PPP1R35, VSIG2, VPS37A, DNAH6, UBXN2B, TEAD2, DCHS1, CNPY1, MPLKIP, NXNL2,
DCAF1, PALLD, FAM199X, MYO5B, TMEM256, ECH1, KPTN, ATP6V1E1, CLCA1, SLC35A5, PSMA5, LRRC59, PLD3, RASAL2, F10, MARCHF1, PDLIM7, PSMC4, PPP2R3B, MLH3, LINGO3, ZNF763, RBM41, CARD16, STN1,
TEX14, NKX2-3, DERL2, RPL3, GSDMD, NKX6-3, DEFB133, ACVRL1, GLRX2, NLRP8, CDHR1, LRRC66, FKBP7, TSPYL4, IL1B, BRCC3, TGOLN2, NDST4, SERPINA10, ABRAXAS1, ATP8B3, DNTTIP2, PHLDA3, ZFYVE21, ARPC5L,
ZNF524, CYP4A11, DTHD1, ZSCAN25, E7EP86, SULT1B1, CYP4F2, SLC25A16, MRPL28, SAMD12, PER1, MRPL37, SMPD2, RPL34, SLC71A2, CCDC158, DDX19B, PSMG4, ITPK1, YME1L1, LYPD5, VPS33A, APAF1, SACK1A, KNL1,
SLC9A7, HSF1, EHHADH, MEAF6, E7ENT1, PANK4, SLC22A16, SUSD4, PAK4, ZNF205, ARFIP1, OIP5, SSUH2, C15orf40, MARCHF6, ZNF852, KLK3, PLXNC1, SEMG2, SCN11A, EVI5L, NEUROG3, CCDC159, CD99, RBP7,
PP2D1, RPAP3, SOCS6, P4HB, PCK2, STK36, GPRC5D, ADGRF4, PALD1, CFDP1, FES, FER1L6, XKR3, DENND4C, ETNK1, MRPS16, KIN, ABCG5, MACROD1, SPNS2, CEACAM18, DNAJC21, TBX2, MANBA, ZNF12,
PSMC6, TP63, BRDT, CHST12, SECISBP2, KIF15, MT1F, PPP1R12A, NME3, SACK1G, RAB19, IFNLR1, SUMO3, EPHA3, SYTL4, MDH1B, SMC5, SYTL1, RNF139, KLHL25, COL28A1, SCO2, NUMA1, MEIOC, FHL1,
JAM2, RASAL1, AKR1B1, TIMM21, IPO4, CLEC11A, MT-CO2, SORD, CLIC5, ADAM28, TWF1, MAZ, SPSB3, FAM167A-AS1, HSF2, SATB1, NSG2, RRP15, RANBP17, PPP1R9A, INTS8, NR4A3, NR4A1, FAM153B, SSTR3,
NQO2, CALHM1, TPRN, B8ZZY5, C9JKK2, RPL36, IFI35, C19orf18, ZNF558, YLPM1, SHANK3, ZNF415, FYCO1, RIBC1, NOMO1, MAPRE3, MOK, FANCI, OAS2, GIMAP1, CRACR2B, MTUS1, ZNF780A, TBC1D12, PCSK6,
MAEL, CCM2, ITGB8, TYMSOS, RETREG1, HAPLN4, YEATS2, SFT2D2, INSIG1, LOC285095, ECM2, SLC2A9, IFT81, ZYG11A, PIP4K2B, USP22, CPNE9, EPOR, LDAH, HORMAD1, PHETA2, CMTM6, IGFBP3, FAT3, PARD3B,
MED4, P3H2, SGIP1, FLJ22184, NUP214, PLK4, UPRT, CCNT1, GORASP1, DZIP3, TMX3, ITIH3, GNA11, INTS12, LRP10, SENP1, RFC1, GABRG3, CPT1A, ZFP1, CD22, SLX4, MSC, LRRN1, NDUFB4,
LRRC45, ZNF541, UBALD1, DDX55, LINC02875, CCDC181, KIAA1614, NDUFAF2, C11orf96, MINAR2, PRR15L, FGF13, GTF2H2, AMER3, OPA3, DOCK8, GLIPR1, FAF1, APH1B, KIF1A, TMPRSS2, YPEL5, ARL16, DIAPH2, KIFBP,
TYRP1, UBA2, GLIS1, POLE3, CCDC125, UBE4B, SLC17A4, TSPAN6, IGHMBP2, DCAF8L1, PDGFD, XAB2, RAD21, TOX4, SLC25A2, EMC6, MARCHF5, MYL6, SOWAHD, OSM, IDI1, GMCL1, C1orf162, INPPL1, DNASE1,
EDA, FCER2, IL1RAPL2, TTLL11, NIM1K, WDR27, DVL1, ACVR1, RBP5, TNR, SKAP1, MAP2K3, CCNG1, SLC12A4, PIDD1, Q9HAZ8, HIC2, KEL, KCNT2, CCT4, TBCEL, MOCS3, FBXO10, SLN, H3C10,
TOR1AIP1, HTR2C, HYLS1, UPF2, GPR61, SCGN, ASB12, SLCO3A1, AHI1, FGD2, ZNF280D, TAMALIN, DTX1, CHST3, TMED8, KIF26A, TRA2A, SNAP47, IK, TLR8, RNASEH2A, PDCD6IP, DLEC1, ABCB7, IL37,
SSH3, CDH26, MDM4, CEMP1, ZCWPW1, STYX, ENDOU, SLC6A3, NAGK, RABIF, NCOR1, TRAM1, PIKFYVE, EPHB2, GRPEL2, CPEB1, JOSD2, ZGPAT, KIF18A, YEATS4, Q6ZP70, FOXC1, RBM43, PITPNB, TEC,
TTK, DAD1, DNAL4, NTF3, ABHD2, RYR2, TCTN3, EIF2B2, TMEM35B, STK10, PLA2G4C, NLRP4, TMEM171, SLC39A11, MFAP3, BFAR, EPHX1, CATSPERT, SNRPC, MAP3K2, PSMB2, C20orf96, RAVER2, NUF2, KCNJ13,
RAD1, TMEM42, ACTL6A, THAP8, PXMP4, CNNM4, CDCA4, DSE, STRA13, POLR2H, MATCAP2, GNA13, SQLE, DAP, RPTOR, DIRAS3, OR51J1, HADHA, YIPF3, AARS2, ENTREP2, SPI1, CALCOCO2, PCYOX1, ACSM4,
UNC93A, NFYC, FANCF, SEC31A, IL12A, TRMT11, ACTR3, SLC6A9, WDCP, LAMA4, PTGES3, BSPH1, ZDHHC13, POLR2G, TMC1, CYP2B6, BNIP1, WDHD1, C16orf54, UPP1, SPATS2L, MFAP1, BTBD18, UACA, SHD,
ERCC8, RPL35A, LNX1, TJAP1, CEP15, FAM47A, POU2AF2, UFD1, FABP2, VAPA, CYP4Z1, FSIP2, F2RL1, VTI1B, TLN1, RRAGC, MYMK, PPP2R2A, ZNF653, OSBP2, TCF21, GEM, MED23, ZNF793, CD164,
DNAJC4, NRAS, MRPL53, GLTP, TARS1, FTH1, LOC100128374, E4F1, SIMC1, RNF6, CASKIN1, GGCT, PPP1R13B, COQ10B, ALB, IL17RE, BZW2, ANKRD6, MAGEC1, CATIP, DBF4B, CPA2, EIF4G2, OR2W3, CIDEC,
CRISP1, NFIC, XRCC3, YK019, SIX4, SEMA5A, ZNF551, IL1RN, IL2, ATE1, DDX60, FRAT1, YK004, HCFC2, RAPGEF3, MED1, PANK3, KAT7, ASNS, HCCS, MAF1, BAMBI, CHRNA4, RPL36AL, SNX12,
TMEM94, CDCA3, OXSM, EML3, APTX, OR10R2, PLCG1, KNSTRN, KLF15, ESRP1, MAGOH, ADORA2A, ZBTB17, DDX41, LAGE3, CCND3, DNAAF5, CAPS2, TYW5, SPX, UBTD2, MRPL33, ZKSCAN3, MKRN2, UBE2G1,
TRIM43, SMYD1, CCDC22, SLC26A11, KCNN3, TIGAR, PTPN13, SGMS1, OR10S1, CDH23, PSMD10, ZNF655, TNFRSF11A, ANKRD29, FAM180B, CPNE3, MUC13, PLPBP, BID, MFSD11, UIMC1, TRIM16L, CGB2, AGBL1, ZP2,
DHPS, CCNI, EPHB3, MRPL27, FBXL15, DDX3X, TNPO1, DNAH10, PNPO, A8MW02, GATA4, TNK1, NRF1, FLI1, SOS2, GPATCH2, SLC5A1, ARL6IP6, FLRT3, ARHGAP24, ATP13A1, PRNT, SRP14, HELQ, CDR2,
AMTN, CMTM2, GTF3C1, ANKRD18B, WDR18, KDM4D, ABT1, EXOC8, SLC35B4, SLC4A3, SYF2, FZD10, INO80, TRMT10A, ZNF575, PLEKHF1, GPR19, ATP6V1D, GAR1, MYO9A, DES, CERT1, TLE1, HERC3, RBM46,
SULF1, ITGA3, SESN2, SLIT2, MRPS17, HABP2, ARFGAP2, NLRC5, TPSD1, FAM20C, CNOT9, RPS6KA3, SERTAD1, ANAPC10, MXD3, ASB6, DOCK10, ZNRF3, LCK, GLRX, MPV17L, PTPN21, SLC37A3, CDK14, FNIP1,
TET2, C9, L3MBTL1, MCTS1, ANO4, SLC14A1, WDR72, ANKRA2, FOXL1, FAM20B, ZNF207, DUSP11, RNF114, LY6K, BLOC1S2, ATG14, NDUFA9, FAM110B, SNTB2, DOCK6, GPD2, MTCL1, UQCRFS1, MMUT, SERINC2,
LOC388813, LURAP1L, TMEFF2, GDPD1, CEMIP, SMG9, HMX2, MPHOSPH8, NPEPL1, PABPN1L, ZNF440, FMN2, ELAVL2, LINC01565, TMEM65, MN1, MAP10, TBC1D28, SPTA1, PCDH7, BRAP, ATP6V1C2, RPL23, SETBP1, TLR7,
GNPDA2, THBS3, SCRT1, CBFA2T3, OR4B1, HS3ST5, USP37, TMEM263, TMEM233, RRAS, CDK9, REEP1, SPTBN1, DNALI1, JAGN1, KCNG1, SLBP, PSMD13, MICAL1, ARG2, CPT2, RAPGEF5, MAFG, GULP1, TNFRSF18,
DDX56, TCAIM, ATPAF1, CFAP263, NAPA, UBE2U, AGAP5, BST1, AIMP1, LOC728763, SFTPA1, ECHDC3, CCNQ, CRHBP, TLCD4, TERF2IP, ZFP90, BNIP2, SAP130, FAM13C, KCNC1, TMPRSS12, RHEX, AHCY, ARHGEF10,
SLFN5, JPH2, ANKEF1, NUP188, AKR1E2, CARTPT, DPYSL3, APLP2, PAPOLA, H3-4, WDR54, BMX, NAP1L2, COL11A1, B2M, ADGRF2P, STOML1, PACRGL, CMPK1, PXYLP1, STAT3, STAT6, ENPP1, SLC44A1, TYW3,
RHOBTB1, DSTYK, UGT2B10, MICOS10, SLC25A37, N4BP1, FNDC9, SMU1, ZMAT2, ATN1, OR51E1, ZCCHC24, EN1, SLC49A3, AREG, B5MC12, CHID1, ASPH, ARHGEF28, PTPN6, HEXA, GAL, VIPR1, KIF7, CSDE1,
PAK2, UBE2L3, ANKRD13C, HNRNPLL, CCK, PSTPIP2, NUP210, UBASH3B, DTWD1, ACTRT3, NT5C2, SEMA3A, NDFIP2, FAM222A, CTTN, YARS1, TLR5, DNAJC13, NXNL1, PSMA7, USP1, TAS2R60, LSM5, TM6SF1, INTS14,
LY75-CD302, SP140L, TMEM130, ANKRD18A, DSC1, PIBF1, AGAP1, CBS, BCL2L11, YTHDF1, ROR2, APPL2, CHMP5, TTC23L, KCNA1, CUEDC2, CLK2, COX6C, ACTR1A, MBIP, HIPK1, XPO6, ST13, GPR179, XPA,
TMBIM4, YTHDF2, ALDH1A2, ATRX, RPL21, CSK, GIMAP5, CFAP157, SLCO1A2, PYM1, STK40, CHIC1, GGNBP2, WDR48, LRRC25, L3MBTL2, SPACA1, RPL7, RCE1, ZSCAN9, UNC5CL, MFSD6, PPP1R14B, MLPH, EDAR,
LIG3, DNAH3, LIN9, SGCD, ZNF502, EIF1B, TRPV1, ARHGAP20, PEX11G, BRINP3, AQP5, P3H1, CABYR, ODC1, CCDC69, ALCAM, PIEZO1, HLCS, F2, TOMM20L, TMEM237, CYP1B1, TMEM35A, PRKCE, ZNF280C,
CDC45, PLXNB1, SHARPIN, UGGT2, TIPE3, IMP4, NRIP1, CISH, SMPD4, SLC30A2, TNFRSF1B, C10orf62, ECSIT, MINDY3, ERBB2, KLF10, MALL, SEC11C, SCARA5, PTPRF, PMVK, SLFN13, MARCKS, CFAP97, CELSR3,
SLC25A4, ZNF318, NAA38, CLIC4, RPUSD4, P2RY8, DDB2, SHMT2, ACTR2, SPEG, SAP30L, ZNF331, GTF2E1, MCUR1, PLPP5, OR10A7, ZNF443, AL603926, C14orf93, PRRC2B, THOC3, VASH2, LAD1, DHCR7, RNF169,
VMO1, SPRY2, STK39, RFX5, TTC39B, OSGIN1, KATNAL2, NUP50, B9D1, MXRA8, DGAT2, NANOGNB, TMEM144, ZNF600, SIK1, MYSM1, PARP8, KCNH6, DDX42, ZFPL1, MAFK, MAN2A1, GRINA, JUND, GOSR2,
FAM180A, MGAT2, ADGRB3, ASS1, RPS16, SLC25A15, SEC14L5, MAP3K21, FAM227A, ZNF627, DNAJB8, CLSTN3, HOOK1, RHOQ, BUD23, NEU2, SMIM29, LYPD6B, SEC24A, NLRP14, LARGE2, TRIM52, GREB1, HABP4, KIF16B,
THSD7B, B3GNT7, PKD1, OR2B11, COX8C, GMPPB, H1-1, IL4R, SPOUT1, SHOC2, XPNPEP1, AGTR2, PHIP, HAPLN3, NCF2, CHKA, GCSAML, NLRP12, PHF12, ZNF672, PRR25, TMEM132B, TBPL2, GOLGB1, BIRC5,
MRAP, ALG9, GARIN5A, FUCA1, SERPINB4, CSRP2, FA2H, LGR4, RABGAP1L, OR10D3, CES2, GNAI1, PRDM12, PWWP3B, C21orf140, SMARCC2, MAP4K4, TAF3, ACOT8, ATG7, CTPS1, CTDSPL2, CEP41, TCFL5, ERG28,
MNDA, KLHL23, THUMPD3, FOXO4, ANKRD40, PIP5K1C, SLTM, AAK1, IFIT3, SOX13, KLHL2, IFI16, GABRP, MYO10, ZNF516, CEP112, ARK2N, PHKA2, STARD8, DRC7, SETDB1, TTC13, CCDC40, VPS54, NLRX1,
KMT2E, KIF3A, NDUFB11, GBF1, IL17D, BRF2, ARHGAP11B, TMEM39A, EXOSC4, RAD23B, SIDT2, SH2B1, MPZL3, VAV2, DAZ3, PPP1CB, RBFOX2, NPS, STARD6, USP17L21, CSNK2A2, GLG1, ZNF862, FAT4, KPNA7,
BDKRB2, CCKAR, BTN3A3, DNAJB4, KPNA5, BNIPL, TXNDC9, ZNF839, PARD3, RBCK1, GNG12, STAB2, RGS18, SERP1, PPP6R2, PPIB, AMPH, ZDHHC11, ACER1, LENG1, SERINC4, PLEKHG7, SLC18B1, HSPH1, AP4S1,
RRP9, ALDH9A1, ZNF606, OR5T2, LDAF1, KATNAL1, FRY, TARM1, DLG5, SLC25A52, ADGRA3, GSG1L2, OSBPL1A, MPC1, DAAM1, BAALC, SNAP23, TKFC, SP140, RAPGEF4, GPR160, BET1L, MED18, ZNF117, BIN3,
ZRANB3, LINC02694, GUCA1B, PACSIN3, CEL, LPCAT4, DMBT1, ADGRL4, ALDH1B1, CNTROB, ZNF496, UCN3, NLRP13, SYNE2, AIM2, ICA1, GSKIP, TTLL6, SPTSSA, RILPL1, DHX29, NSG1, THOP1, SLC35D4, ERCC3,
ARID4A, PIK3R5, FSD2, CRACD, MEIG1, ZNF182, CSGALNACT2, ZAR1L, ZNF697, ABL2, VPS29, ZNF148, M1AP, GNL3, PRAMEF22, MXI1, CUL1, TMEM44, IL15, FBXL20, AMD1, LEPR, PPP1R3C, B4GALT6, GLO1,
EFNA4, MRPS21, MYL1, TMEM51-AS2, SRRM2, RAB14, GRWD1, ARL5A, SLC9D1, SMPDL3B, BATF, UBAC2, MYBBP1A, TMT1A, ZSCAN23, CDCA5, TRMT13, IQUB, SENP5, UBN1, CAMK2N1, TIA1, SSBP1, P2RX2, CACTIN,
NPY1R, BTN1A1, GTF3C3, SMIM8, KRT9, SPDYE2, NAGA, AAAS, NIPAL1, THYN1, BAD, PIGO, CIMAP3, GPR156, PDZD9, PRUNE1, SIRT1, PARP6, C6orf136, SLC38A9, FGD3, THRSP, HSF5, CSF1R, KIF4A,
EIPR1, TIGIT, TPSAB1, ERV3-1, OGFOD1, OGT, CMTR2, EPS15, ARHGAP19, PON2, FLYWCH2, ARRDC2, RMND5B, ZNF571, TEX26, C11orf71, TRPM7, UBE2K, SCRIB, KRT73, GDI1, SULT2A1, FRMD4B, CREM, WTAP,
ULBP1, SLC3A1, GID4, HOXB9, MGST3, TUBD1, EIF3M, SIGLEC1, HSBP1L1, CKAP2, CSNK1D, CAPZA1, TUBAL3, C1orf115, COX6B1, RAB6A, FUT6, CLECL1, MYH14, MOGAT2, METTL21A, HEY1, NEURL1, TMC6, FBXL17,
BANF2, IFIT5, LINC01558, EXO1, USP17L15, SUPT3H, LSMEM2, MDM2, APOL2, ZNF281, KRT14, SEPTIN8, EPDR1, ZNF747, SPCS1, C1QA, SMIM24, SCFD2, PHOSPHO1, GNB2, ANXA7, PRKG1, QSOX1, CSTF3, GPX4,
TOPORS, GASK1A, GCNT2, FUT8, MRPS15, LACTB2, ZNF621, S100B, HIC1, ARF1, PVRIG, LYPD6, HDAC7, PDE6A, JMJD6, B3GALNT2, GRHL2, POLH, KDELR2, GAGE13, ATP6V1C1, EVA1B, DDA1, CCDC167, ATP6V1H,
RIN3, FOXD4L6, COQ4, CACNA1G, VIM, ADSS2, RND1, RESP18, RPS6KB2, LCP1, CRISPLD2, SLC25A27, RPS14, AMZ2, ZNF836, ETFDH, SLC25A51, ZNF583, AKR1B15, EXOC3-AS1, CYB5D2, HOXC5, SYT2, CNIH2, CNIH3,
ITLN2, BACE1, ALKBH1, PLS1, CHMP7, RFX6, TAF1B, UST, GPD1L, VPS8, TMEM232, SPACA4, TMEM88, PDHB, NR1H2, CHRFAM7A, CLPTM1, H3C15, HPCA, KAZN, WDFY4, RASSF7, CRYBB3, EFS, CPT1C,
NDUFS4, RILP, YIPF4, SYAP1, ZDHHC18, DNASE1L2, MED26, TPRX1, PLCL1, DNPEP, CNTNAP3B, SMN2, LRATD2, TRIM13, MARVELD3, HACD3, ATP6V0B, SLC31A1, SETMAR, DEFB113, DUOX2, AQP4, PIK3CA, PTHLH, ADSS1,
ADM2, IER5, TRIM5, TAOK1, LRRC8D, IL4I1, CD86, ABHD4, CDK7, CCNJ, CFAP144P1, MAGEB17, NDUFV1, CENPB, PRP4K, GSTP1, TSPAN1, SLC7A5, SULT1A2, DUSP5, FAM149A, PEPD, MED24, MLH1, ZNF142,
LOC152586, ING1, SNCB, ZNF765, LYG1, HJV, SDR42E2, PPP1R27, CLEC4C, GMPS, GIMAP8, COL17A1, SH3BGRL3, MAGED1, ZKSCAN5, CAPS, STARD3, CALML6, PLK3, SERTAD4, TIGD2, RSPH9, ISLR, ALOX15, RAB3A,
ADAMTSL1, TRMT1, MED30, ZNF581, CSTF1, DCLK2, ZNF230, CGREF1, CCNE2, CHGB, EPHX2, UTS2, HPS5, XDH, METTL22, C4orf50, SLC11A2, NECAB1, MOB3A, ADIPOR2, HNRNPDL, GRM7, NEU3, PAX9, CCDC88A,
TTC31, ETS1, DPT, SFTPD, GYS2, ANAPC15, LCN2, SH3YL1, JTB, APOB, OR1S2, DUSP26, TPH2, SLC12A8, GPX1, ZNF592, ZBED8, FAM47B, NCKAP1, EPHX3, ETFRF1, COASY, NADSYN1, DAGLA, BRIP1,
CCDC141, VAMP5, PXK, DDX27, MUC2, PPP1R37, DLL1, SSB, BRSK1, IFT22, ANGPT2, SH3D19, STC2, LRP11, TTC36, CHCHD6, DVL2, SGSM2, DPCD, CFAP77, ZNF408, LCA5, EDN2, FBXW5, CDH19,
FAAP20, SPEF1, ZNF319, AHNAK2, LRRK1, MRGPRD, HEXIM1, HAPLN1, FBN1, SNRNP35, SHBG, MTIF2, SHISA4, CHIC2, PPP1R3E, RAP1B, PTN, DSP, PNLIP, PTK6, BRCA1, H2BC14, PIGX, LRRC14, CCL14,
SPMIP10, MROH1, JMJD8, SEC61G, FZD6, CD99L2, KLK13, UPF3B, ZNF770, BIRC7, GPR12, TOR1B, MKNK2, MCM9, CREB1, TTC7A, ST8SIA4, POU2AF3, CERKL, MBD6, TIMM44, FKBP8, TELO2, KIF20B, GTF2H1,
NOLC1, CDH9, PABIR1, ECHDC1, PER3, ZNG1E, CCL2, INVS, IGF2BP2, IRAK1, SEC23A, USP34, GCNT1, NOX4, TEKT1, BRD10, EDRF1, FBXL19, IFT88, PRPF8, HDAC9, GNAL, PRRG3, MAP3K11, RSPO3,
LYSMD1, ANXA4, SLC35F6, LRP5, FRMD3, KLHL26, PROX2, BUD31, ZNF680, MAGEA11, MX2, DDX3Y, HAUS5, CENPI, DPPA3, LRRC47, TARDBP, FCER1A, IFNA7, TOMM7, AP5S1, KDM1A, LINC01556, BEX1, TMEM178A,
PRR12, G6PC1, PRR11, TCF19, ARIH2, SLC4A2, CPSF6, TBX10, PSMD12, ARHGAP23, YBX2, NXF3, EIF4A2, PGK1, TEX2, KDM1B, NPM3, RALGPS1, TIFA, LIMD2, UXS1, UBE2T, LSP1, MOB1B, NECAP2,
XAGE5, SDS, MSLN, CREBL2, DUSP3, UMPS, PAXBP1, DNAJB11, ABCA9, ABCB4, LIMK2, EBF2, MRPL44, PRSS33, JDP2, ALKBH8, MIX23, CAPN6, DYNLRB1, ZC3H11D, GLUD1, DNAH8, TIMELESS, NANOS1, VMP1,
F7, IGSF11, SSX2B, SLC25A12, SIGLEC9, SLC7A6OS, TUBGCP3, PFKM, USP44, NANOS2, SH3BP5, C5orf47, WNT2B, ARL11, LMF1, KLHL3, DHH, FLRT1, ADGRG4, RRAGB, RPS24, NDRG1, PYGB, SPATA31F1, ASB2,
ACE, SIM2, WFDC2, NMS, DNAJC3, ZSCAN4, NUP85, SLC2A4, PCDHB16, PEMT, PRTN3, PARVB, BLNK, PARP11, BCKDHA, ABCC3, BKGD, SOWAHB, TCEAL7, CCDC106, COXFA4L2, BASP1, ZNF607, MAP1LC3A, NEK11,
ZNF595, DDX39A, IFITM5, SPART, TBCA, 61E3, GRIP1, NPAS2, DQX1, MTPAP, RTL6, GSTT2B, SACK1C, SV2A, PPM1E, NOC2L, RABAC1, CD1B, TMTC2, FAM24B, FAM110C, TTLL2, GFI1B, TCF25, CACNA1S,
PWP2, ACOX1, HACD2, SBDS, TRIP6, RAD23A, SEPTIN4, AACS, H1-2, COPG2, KRTAP2-1, ACP2, HNRNPA2B1, GLRX5, KYAT3, NRP1, IRS4, GAS2, SAAL1, RNMT, CPED1, PGPEP1L, ZNF526, SYT9, KDELR1,
CC2D1B, USP5, CGNL1, A4GNT, HILPDA, PEX19, F2RL2, MT-ND1, PCBP4, ARVCF, NEK1, TPI1, ATXN1L, WDR24, GALNT11, NSUN5, MTTP, WNT3, CAT, UCP1, PPARD, SAXO5, DHFR, SMARCC1, PSMA2,
ZMYM1, GNG2, COL9A2, ZSCAN5A, PRSS50, ZNF837, ZNF132, SRRM3, CLN8, MT-CYB, RAP1GAP2, FGD1, RTP5, CPNE6, TRIP4, GPALPP1, PDCD4, BRPF1, ZNF324, CACFD1, SH3BP4, CTCF, SUPT4H1, STK16, CATSPERE,
R3HDM2, CES4A, METTL18, ZZZ3, GPR83, FAM120AOS, SCN2B, CASK, BROX, BMP4, NKG7, SNRNP25, CD55, FGFR2, GIMAP6, CYP3A5, EFTUD2, GLRA2, SLC44A5, PCMT1, TNFRSF13B, NMNAT1, SLC30A5, G6PC3, SAMD9,
DAW1, RSPRY1, COX6A1P2, SELENOI, UFM1, XRCC6, TNFRSF17, TLR2, ZNF610, TNFRSF9, AFAP1, EFCAB5, MSRB2, TTPAL, HTR1B, DYNLRB2, RELT, LGALS9, CYP3A4, CCR9, HNF4G, GCNT4, FUT4, TRAPPC5, TMEM216,
ZBED8L, PHACTR1, CAGE1, ETAA1, ANKRD12, RAD54L2, ERMP1, CCDC144A, GJA4, TSPAN5, NCKIPSD, CAPG, ZNF841, UQCRB, PKP4, ACVR2B, PCDH8, NDUFS5, TRAPPC10, PLEKHA4, PRSS22, SGPL1, PTPN2, DLL3, ZNF219,
IL5RA, VASP, VSIG4, MMP10, EXD3, CDH1, ECT2, RTL10, OSBP, POLR2D, PSMC2, SLC2A6, AUP1, ASAP2, TMEM165, PDK4, ABCB8, ZW10, NGFR, SS18L2, USP8, PSMD7, FGD4, EXOC3L4, ZNF292,
DDX28, UVSSA, TMEM51, ACSL5, KCNJ5-AS1, SCN1B, IRX1, MYO18A, GIPC1, PNKP, UBTF, SP6, KATNA1, HPSE, NFYA, ALG12, TNFAIP8, UTP3, POSTN, ARHGAP11A, SRRM1, CASP7, THEM6, AKAP14, COPB1,
NEURL2, RGPD8, PTCHD1, GRK6, ASCL3, OR6P1, UBE3B, DACT3, ESPL1, RBM44, FAM170A, SLC38A12, LRTM3, CNBD2, SCN9A, ATOH1, PRSS3, HEPN1, MEDAG, PEX2, STRN4, SLC2A12, ZNF692, D6REZ9, A8MV45,
ADD1, TACC3, ECD, PRR23B, TOR3A, MARK2, REV3L, DNAJC10, EXPH5, DMXL2, PLPPR5, PURG, CDC37, PHKB, CAAP1, VNN3P, CHST11, MTMR14, AP1G1, DLX5, FLT3, UGT2B28, KLHDC3, EEF1AKMT2, TNFRSF19,
ACAD9, TMEM87B, KLHL27, UBAP2, CBR3, IAH1, LTV1, CDK17, SNIP1, SH2D3C, MED22, POLR1E, RSPH3, GIGYF2, PIGC, YIPF5, C19orf47, MYEOV, CERS6, HEY2, RPL14, ZNF326, P3H4, PRRT2, TSNARE1,
MYCBP2, RIC3, FMC1, IBA57-DT, MFAP3L, TUBB3, GORASP2, AUH, WDR12, EIF3E, KBTBD11, FMO3, FGFR3, IQGAP3, TNFSF15, UCHL3, LONRF1, KLHDC10, PLTP, HAUS2, TXNRD1, OSBPL7, H1-5, DLG4, TAAR5,
AK2, TRPC5, LRWD1, AANAT, KIF6, VPS26C, JUN, CAP1, ZNF79, CAPN12, FBXO9, MPZL1, ALG5, RNF24, DVL3, C7, HACE1, INTS15, METTL8, ADORA3, TUBA3C, MAPKAPK2, HRCT1, CDKL3, HMOX1,
HSD3B7, LAMB2, DIPK2B, RPS6, STEAP4, UNC13D, ESM1, TLK1, RTL8C, THAP5, RPS3, STK11IP, OR10V1, RPS5, TMEM143, METTL21C, SPATA24, FAM204A, TPRA1, PCCA, MMADHC, MAP4K1, WDR45B, CEP170, DDX54,
AMIGO2, MYL4, NPR3, MANF, KCNH3, EMC2, KIF13A, ARHGDIB, NFIA, MRPS26, UQCR10, RAB18, PDXK, SLC30A1, ZIC3, APOH, ZNF614, UBE2B, EYA3, CLCN5, FAM76B, ALDH1L1, COX7A1, CCL20, PRR32,
DCDC2, FAM9C, TMEM243, DRAP1, PPIAL4G, SLC28A2, COX4I2, WDR81, PDAP1, ERN1, ARL13B, AASDH, JMJD1C, MAP2K1, GFER, B3GALT6, RBM15, HDAC4, RABGGTB, BHLHE22, NR1D1, NTN1, NIPA2, FAM117A, GOLGA1,
COL12A1, THAP3, KIF5B, EIF4E, OR52E2, C1orf56, BIRC3, ANKRD42, ANP32E, ERICH1, CGN, CDC7, ZFYVE1, ZNF582, SIGLEC5, FIGNL1, HNRNPH3, TPSG1, NINJ2, PROSER1, WASHC3, CBLIF, YI025, PCLAF, RPP40,
DDRGK1, RMDN1, PABPC1, NCLN, C1QB, CWH43, PRSS8, PIK3R3, ARSL, HDHD5, ZNF557, BCAT1, TRAPPC3, GSN, CABP1, MECR, AGA, PSPC1, FAM193B, TP53INP2, OR10Z1, MRRF, ZNF768, RASIP1, TIPRL,
TEX47, TLK2, MRPL18, SORT1, ARHGAP30, PDS5B, PDIA2, ABCC12, KAAG1, SETD7, TRAF4, ANKRD23, HSF4, ZSCAN30, AL592170, CNTN6, ZNF684, AP3D1, RFLNA, ASCC1, AXDND1, RHOB, EEF2KMT, BLVRA, SH2D2A,
GANAB, ZNF22, IGFALS, PSMD4, SLC66A2, FBXL6, PRRG2, N4BP3, POTEI, DSG1, MRPL15, LMAN1, SLC18A3, PCMTD2, MRPS6, DPM3, CCNB1, ANKS4B, TMC4, RAB13, AP5Z1, SNAPC2, JADE3, GPC1, MORC3,
POLR2E, THAP4, STARD3NL, ADSL, HTR1E, ZNF573, CBX7, SIN3B, CFP, NAPRT, ANKRD39, TECTA, VASN, DYM, GDPD5, PPIA, TCEAL3, STRC, M6PR, TFDP2, LPCAT2, RAD17, CFL2, CEBPD, GLI3,
BRMS1L, VGLL4, ARL6IP1, SGSM3, KBTBD12, MCFD2, LRMDA, SEM1, FBXO11, ZBTB44, LRRC14B, CASQ2, FAM186B, STAU2, KIF26B, PPP1R3G, CD68, PEX5L, SLC30A4, DGCR2, SLC66A1, DLGAP2, COPE, SSTR1, HYCC2,
H0Y6H1, SPATA21, CALU, ZBTB42, MKNK1, PRXL2B, ROPN1L, CACNB3, TRIM21, GDF10, OS9, SLC15A2, SPDYE1, SMAD2, RTN2, UBQLN1, KRT72, MXRA5, F8VRJ9, PEDS1, DPPA4, GOLT1B, SIGLEC6, ING5, DEDD2,
C1orf116, KPNA6, NENF, B4GALT3, CCDC116, MOXD1, LYZL6, CASP9, PKD2L1, FOXN4, ADO, CYGB, CD82, PHTF1, SLC7A9, TBCD, TRANK1, MAVS, ISG20, NSMAF, LARS1, OR7A5, ABRAXAS2, HDIP1, TBCC,
SEC24B, SLC39A3, THOC2, HROB, TMCC3, LMAN1L, HSPA4, RRP12, MARCHF2, RNF148, SEPHS1, SAC3D1, SLC19A3, XPO5, MCMDC2, GNG10, MCCC1, ELOVL5, ALDOB, PSMD3, CHAC1, VTCN1, LOC728741, GNA12, UBE2L6,
RBPJ, RPS15A, FITM2, EEIG2, SF3A1, ADISSP, SAGE1, ZBP1, ZFAND3, ETFBKMT, SLC16A4, TRAF6, MARK3, FAM53B, TOX3, KLF16, TOMM6, RNH1, SCAP, SYT11, SLU7, NTN4, ABHD17B, CADPS2, SGCA,
CASP8, EEF1B2, MCM6, RAVER1, SPDYC, ACSS1, ENHO, ZNF438, COX16, AKT2, DHCR24, ZNF451, TCHP, PPIL4, PDPN, NACC2, CCN3, PLPP7, ZNF136, C3orf62, MRPL17, SQSTM1, DDX5, ASB9, MED27,
C3orf18, NPR1, GATM, MED29, UBE2F, SLC4A7, JPH3, HEATR5B, MSH6, DHX8, FAM86B2, MPEG1, AMOTL2, ECHS1, LSM4, AMPD2, EIF3H, UFSP1, COL16A1, KDR, GDAP1L1, CTAGE4, TAGLN, MANSC4, AXIN1,
ANKRD11, MMP11, GCSH, MAPT, FBXO43, ANO6, GSR, PARP14, LST1, GXYLT1, CAPZA3, ANKRD31, PFN1, MRM1, IPMK, ZBTB26, PSMG2, OSBPL5, KIAA0319L, ELOC, CYP3A7, MAPK13, NDUFAF5, PRR5L, ZNF280A,
ZNF287, KRT10, CPEB3, C1QTNF6, FASTKD5, THRA, SALL2, TRMT10B, GNPNAT1, ZCRB1, HERC1, SORBS1, SLC35E2A, RPS6KA2, BAZ1A, LMBRD2, PFAS, PKDREJ, C19orf25, GPR3, FTO, MTMR3, DDX47, SPATA45, SDHAF3
